toll-like receptor 5 signaling pathway
Sus scrofa, Gene Ontology annotations

The series of molecular signals initiated by a ligand binding to toll-like receptor 5.

Identifier: GO:0034146
Synonyms: TLR5 signaling pathway; toll-like receptor 5 signalling pathway
Parent terms: is a cell surface toll-like receptor signaling pathway
Aspect: biological process
Evidence codes: IEA electronic annotation

Genes annotated directly (2):
- MYD88 (MYD88 innate immune signal transduction adaptor): involved in, IEA
- TLR5 (toll like receptor 5): involved in, IEA
